Compound: Acifluorfen
Species: Homo sapiens
Database: DSigDB
Evidence: PubChem bioassay activity

Targets (2):
- AR (androgen receptor): Ratio Potency (uM) 28.7566 uM
- CYP19A1 (cytochrome P450 family 19 subfamily A member 1)
